# positive regulation of chromosome segregation

Organism: Rattus norvegicus
Source: Gene Ontology annotations
Aspect: biological process
Evidence codes: IEA electronic annotation; ISO sequence orthology

Any process that activates or increases the frequency, rate or extent of chromosome segregation, the process in which genetic material, in the form of chromosomes, is organized and then physically separated and apportioned to two or more sets.

Genes annotated directly: involved in, IEA; ISO (7):
Numa1, Cdc6, Smc2, Smc6, Ncapg, Smc4, Ncaph

Genes annotated directly: involved in, ISO (7):
- Cenpe (centromere protein E)
- Ncaph2 (non-SMC condensin II complex, subunit H2)
- Ncapg2 (non-SMC condensin II complex, subunit G2)
- Rad18 (RAD18 E3 ubiquitin protein ligase)
- Smc5 (structural maintenance of chromosomes 5)
- Ncapd2 (non-SMC condensin I complex, subunit D2)
- Ncapd3 (non-SMC condensin II complex, subunit D3)

Further genes annotated to more specific terms (14):
- Mad1l1 (mitotic arrest deficient 1 like 1)
- Ska1 (spindle and kinetochore associated complex subunit 1)
- Kat2b (lysine acetyltransferase 2B)
- Mad2l1bp (MAD2L1 binding protein)
- Rcc2 (regulator of chromosome condensation 2)
- Ska3 (spindle and kinetochore associated complex subunit 3)
- Hnrnpu (heterogeneous nuclear ribonucleoprotein U)
- Prap1 (proline-rich acidic protein 1)
- Ccnb1 (cyclin B1)
- Sirt2 (sirtuin 2)
- Aurkb (aurora kinase B)
- Cdk1 (cyclin-dependent kinase 1)
- Kat5 (lysine acetyltransferase 5)
- Becn1 (beclin 1)

Identifier: GO:0051984
Synonyms: up regulation of chromosome segregation; up-regulation of chromosome segregation; upregulation of chromosome segregation
Parent terms: is a regulation of chromosome segregation; is a positive regulation of cell cycle process
Regulates: positively regulates chromosome segregation
Child terms with annotated genes: positive regulation of attachment of spindle microtubules to kinetochore (9); positive regulation of mitotic sister chromatid segregation (9)
